microRNA set: Heart
Species: Mus musculus
Database: miEAA, Published expressed tissue precursor

microRNAs (162):
mmu-let-7a-1, mmu-let-7a-2, mmu-let-7c-1, mmu-let-7f-2, mmu-let-7g, mmu-mir-101b, mmu-mir-103-2, mmu-mir-106b, mmu-mir-107, mmu-mir-10a, mmu-mir-10b, mmu-mir-1191b, mmu-mir-1198, mmu-mir-122, mmu-mir-125b-2, mmu-mir-128-1, mmu-mir-128-2, mmu-mir-130a, mmu-mir-130b, mmu-mir-132, mmu-mir-133a-1, mmu-mir-139, mmu-mir-143, mmu-mir-144, mmu-mir-145a,
mmu-mir-146a, mmu-mir-148a, mmu-mir-148b, mmu-mir-149, mmu-mir-150, mmu-mir-151, mmu-mir-152, mmu-mir-153, mmu-mir-154, mmu-mir-15a, mmu-mir-15b, mmu-mir-16-1, mmu-mir-16-2, mmu-mir-181a-1, mmu-mir-181a-2, mmu-mir-181c, mmu-mir-181d, mmu-mir-182, mmu-mir-183, mmu-mir-184, mmu-mir-185, mmu-mir-186, mmu-mir-187, mmu-mir-188, mmu-mir-190a,
mmu-mir-192, mmu-mir-193a, mmu-mir-193b, mmu-mir-194-1, mmu-mir-194-2, mmu-mir-1943, mmu-mir-1947, mmu-mir-195a, mmu-mir-1964, mmu-mir-1981, mmu-mir-1983, mmu-mir-199b, mmu-mir-1a-1, mmu-mir-200a, mmu-mir-200b, mmu-mir-200c, mmu-mir-201, mmu-mir-203, mmu-mir-204, mmu-mir-208a, mmu-mir-208b, mmu-mir-210, mmu-mir-212, mmu-mir-221, mmu-mir-222,
mmu-mir-224, mmu-mir-23a, mmu-mir-23b, mmu-mir-26a-2, mmu-mir-26b, mmu-mir-27a, mmu-mir-28a, mmu-mir-298, mmu-mir-29a, mmu-mir-29b-1, mmu-mir-300, mmu-mir-301a, mmu-mir-30a, mmu-mir-30b, mmu-mir-30c-1, mmu-mir-31, mmu-mir-32, mmu-mir-320, mmu-mir-322, mmu-mir-326, mmu-mir-328, mmu-mir-329, mmu-mir-33, mmu-mir-335, mmu-mir-339,
mmu-mir-340, mmu-mir-341, mmu-mir-342, mmu-mir-345, mmu-mir-34a, mmu-mir-34b, mmu-mir-34c, mmu-mir-350, mmu-mir-351, mmu-mir-361, mmu-mir-362, mmu-mir-369, mmu-mir-376b, mmu-mir-378b, mmu-mir-378c, mmu-mir-378d, mmu-mir-379, mmu-mir-381, mmu-mir-411, mmu-mir-421, mmu-mir-423, mmu-mir-450b, mmu-mir-455, mmu-mir-470, mmu-mir-484,
mmu-mir-488, mmu-mir-490, mmu-mir-499, mmu-mir-500, mmu-mir-501, mmu-mir-503, mmu-mir-504, mmu-mir-5099, mmu-mir-5100, mmu-mir-511, mmu-mir-532, mmu-mir-541, mmu-mir-542, mmu-mir-547, mmu-mir-574, mmu-mir-582, mmu-mir-6236, mmu-mir-6240, mmu-mir-652, mmu-mir-673, mmu-mir-674, mmu-mir-676, mmu-mir-6944, mmu-mir-700, mmu-mir-708,
mmu-mir-7224, mmu-mir-744, mmu-mir-7a-1, mmu-mir-871, mmu-mir-872, mmu-mir-874, mmu-mir-877, mmu-mir-92a-2, mmu-mir-92b, mmu-mir-98, mmu-mir-99a, mmu-mir-99b
